Cell type: Fibroblast, Undefined, Basal cell carcinoma
Species: Homo sapiens
Database: CellMarker 2.0
Cell Ontology: CL:0000057
Papers: Clonal replacement of tumor-specific T cells following PD-1 blockade. Nature medicine 2019 (PMID 31359002) | Investigating Mechanisms of Response or Resistance to Immune Checkpoint Inhibitors by Analyzing Cell-Cell Communications in Tumors Before and After Programmed Cell Death-1 (PD-1) Targeted Therapy: An Integrative Analysis Using Single-cell RNA and Bulk-RNA Sequencing Data. Oncoimmunology 2021 (PMID 33868792) | c-FOS drives reversible basal to squamous cell carcinoma transition. Cell reports 2021 (PMID 34610301)
Tissue: Undefined
Condition: Basal cell carcinoma

Marker genes (1):
- COL1A2 (collagen type I alpha 2 chain): experiment (PMID 31359002, 33868792, 34610301)
